# Coxsackievirus A8 3C protein

Organism: Homo sapiens
Source: Enrichr library Virus-Host PPI P-HIPSTer 2020
Set type: human proteins that interact, or are predicted to interact, with a virus or viral protein
Resource: http://phipster.org/

Genes (10):
ATM, BRCA1, CD8A, EP300, GRB2, ITGA4, SRC, STAT1, STAT3, TARS1
